# regulation of heart growth (GO:0060420)

Organism: Mus musculus
Source: miEAA, GO Annotations indirect mature

microRNAs (5):
- mmu-let-7b-5p
- mmu-miR-124-3p
- mmu-miR-1a-3p
- mmu-miR-375-3p
- mmu-miR-9-5p
